Organism: Homo sapiens
Source: Harmonizome dataset InterPro Predicted Protein Domain Annotations
Set type: protein domain
Association: protein-protein domain associations by sequence similarity to domain signatures
Measurement: association by computational motif search

Genes (7):
IRF8, IRF6, IRF5, IRF4, IRF3, IRF9, IRF7

Set: Interferon regulatory factor-3
Link: https://www.ebi.ac.uk/interpro/entry/IPR019471
